# catalase complex (GO:0062151)

Organism: Mus musculus
Source: miEAA, GO Annotations indirect mature

microRNAs (1):
mmu-let-7b-5p
